GO term: symbiont-mediated perturbation of host inflammatory response
Species: Candida albicans SC5314
Database: Gene Ontology annotations
Description: A process in which a symbiont alters or subverts the normal execution of the  inflammatory response of the host organism; the inflammatory response is the immediate defensive reaction (by vertebrate tissue) to infection or injury caused by chemical or physical agents. The host is defined as the larger of the organisms involved in a symbiotic interaction.
Identifier: GO:0052032
Synonyms: modulation by symbiont of host inflammatory response; perturbation by symbiont of host inflammatory response
Parent terms: is a symbiont-mediated perturbation of host innate immune response
Aspect: biological process
Evidence codes: IMP mutant phenotype

Genes annotated directly (2):
- ARP2 (actin-related protein 2): acts upstream of or within, IMP PMID:20141603
- RIM101 (alkaline-responsive transcriptional regulator): acts upstream of or within, IMP PMID:16040970
